Organism: Canis lupus familiaris
Source: Gene Ontology annotations
Aspect: biological process
Evidence codes: IEA electronic annotation

Genes annotated directly: involved in, IEA (5):
- CACNA1D (calcium voltage-gated channel subunit alpha1 D)
- KCNA5 (potassium voltage-gated channel subfamily A member 5)
- KCNE5 (potassium voltage-gated channel subfamily E regulatory subunit 5)
- KCNQ1 (potassium voltage-gated channel subfamily Q member 1)
- SCN5A (sodium voltage-gated channel alpha subunit 5)

GO term: regulation of atrial cardiac muscle cell membrane repolarization
Any process that modulates the establishment or extent of a membrane potential in the polarizing direction towards the resting potential in an atrial cardiomyocyte.
Identifier: GO:0060372
Synonyms: regulation of atrial cardiac muscle cell repolarization; regulation of atrial cardiomyocyte membrane repolarization
Parent terms: is a regulation of cardiac muscle cell membrane repolarization
Regulates: regulates atrial cardiac muscle cell membrane repolarization
